Organism: Homo sapiens
Source: CellMarker 2.0
Tissue: Spinal cord
Condition: normal

Marker genes (1):
- Nestin: experiment (PMID 16682082)

Cell type: Neural stem cell, Spinal cord
Cell Ontology: CL:0000047
Papers: Isolation of neural stem cells from the spinal cords of low temperature preserved abortuses. Journal of neuroscience methods 2006 (PMID 16682082)
